# Adrenal

Organism: Homo sapiens
Source: Enrichr library Enrichr Users Contributed Lists 2020
Set type: gene lists contributed by users
Resource: https://maayanlab.cloud/Enrichr

Genes (159):
ACTR3B, ADH5, APOE, APP, ASB4, ATP2B1, B2M, B3GALNT1, BASP1, BBX, BMPER, BRINP1, CADM1, CALD1, CAMK2D, CCK, CCND1, CCND2, CD47, CD81, CDC42, CDKN1C, CITED2, CLIC1, CLSTN2,
CNN2, COL1A2, COL25A1, COL26A1, COTL1, CRABP2, CRIM1, CRISPLD2, CSRP2, CTSD, CTSL, CTSV, DAB1, DACT1, DAP, DBN1, DCN, DCTN2, DDAH2, DLC1, DLK1, DSTN, DUSP9, ECH1, EMB,
EMP3, EPHA4, EPHA7, ETV1, FAM110B, FBLN1, FBN2, FDX1, FHL1, FOSL2, FOXP2, FSTL1, GDI1, GFRA3, GLIPR2, GNAS, GPC6, GPM6B, GPX3, GRIN2B, GSTM1, GSTM5, HBEGF, HMGCS2, HOXA7,
HOXB6, HOXB7, HOXB8, HOXC8, HSPA1A, IBSP, ID1, ID3, IER3IP1, IGF2, IGFBP4, ITM2B, JUN, KLF6, LAPTM4A, LGALS1, LHFPL2, MAGED2, MALAT1, MARCKS, MC2R, ME1, MEG3, MEIS2, MEIS3,
MEIS3P1, MEIS3P2, METRN, MFAP2, MGARP, NCAM1, NDN, NEFL, NEFM, NR2F1, NRP1, NRXN3, NTRK2, OLFML2B, OSR2, PDCD4, PEG10, PFN2, PHGDH, PHLDA1, PLAGL1, PLK2, PRSS35, PTPRD, RBMS3,
RBP1, RDX, RGS2, RHBDL3, RHOB, RIMS1, SCT, SELENBP1, SFRP1, SFRP2, SGK1, SH3BGRL3, SHISA3, SNCG, SOX9, SPARC, SPARCL1, SPTSSA, SSBP2, STXBP6, TACC1, TAOK3, TBX18, TECR, TMSB4X,
TRABD2B, TRIL, TRIM35, TSPAN7, TUBA1A, VCAN, VIM, ZDHHC2, ZEB2
